Factor: PRDM10 (PR/SET domain 10)
Species: Homo sapiens
Database: ChIP-Atlas target genes
Method: ChIP-seq peaks within 1 kb of the transcription start site, averaged over public experiments; at most 1,000 genes are listed

Genes ranked by mean peak score (1000):
FBXW7, STEEP1, GLRA1, ANKRD17, NPAS4, HTR5A, PKIA, XKR7, SYN1, IQSEC3, SELENOH, CDCA7L, GALK2, COPS2, CFAP74, FSIP1, CASP4, TPBG, L1CAM, MAOA, DNAJC28, RTKN2, CNOT10, RAB14, GSN,
ZFP14, PPM1L, GABARAPL1, DNM2, ANK2, CPE, RAB37, ARAF, TTLL7, OPA1, INSM2, FRMD6, NOLC1, DUS4L-BCAP29, DUS4L, COG5, MORN2, DHX57, FAM156A, VWA3A, ZNF420, FANCI, TUBE1, HMGCR, FAM229B,
SLC60A2, RMND5B, SIRT4, VDR, SRPK2, RNFT1, WDR36, TRAK1, OXR1, IL6ST, CDO1, TREX1, AP3S1, CDON, CASP7, MIA3, UBE2A, DIAPH1, BNIP1, RPS6KC1, ZDHHC9, ZNF300, ATP6V1H, RAB28, NFXL1,
MICOS10-NBL1, MICOS10, CSTA, RARB, LMBRD1, CFAP221, MAB21L4, FKBP3, MBNL1, ZNF639, ZNF513, GRIPAP1, CPLX2, PRELID3A, ATF7-NPFF, ATF7, ZNF277, DOCK4, NAB1, MANEAL, SELENOP, CPEB3, CDK16, UBA1, SSRP1,
SEPTIN6, FAM43B, SPATA17, ITM2C, GPATCH2, BAG2, ACP6, ISG20, BTBD8, ZZEF1, CYB5D2, MTMR14, EPHA10, DISP3, DCPS, BCL9, KTN1, BARHL1, COPS4, VPS45, ZDHHC2, OGG1, TYMSOS, TYMS, NDST2,
C17orf58, POC1A, CYTH2, ZNF428, TIMM9, KIAA0586, ERI3, GNB2, SMC1A, RIBC1, ADSL, VCF1, MTNAP1, PSIP1, SUCO, ATP8A1, CLP1, IQCH, AAGAB, FAM43A, PARK7, FDXACB1, CFAP68, SAPCD1, RPL35,
PRKCI, ARPC5L, ZNF41, RAB1B, KCTD2, ATP5PD, MNAT1, SLC22A4, PPAT, PAICS, ATG7, CEP72, UCHL3, COMMD6, DCAF1, NKAP, PAXIP1, PIF1, TOX4, RAB2B, PHLDB2, ARMH3, CNOT6, TCAIM, USP15,
MRPS24, ELK1, CLN8, SOCS5, CALD1, MYG1, LRCH4, FBXO24, TSLIG3A, LIN54, TAF8, UQCRQ, GDF9, EIF2AK3, ATP5MG, MLEC, ACOT9, GALNT10, CFAP418, TRIP4, WASF1, CDC40, GNAS, EXOSC6, CSTB,
SIDT2, PIK3R3, NECTIN3, PNMA1, HAP1, FBXL14, CHD6, C11orf91, FOSL1, KCNAB2, CLUH, UROS, BCCIP, ABLIM1, CFAP77, TMEM260, MLST8, ERCC5, SNAP29, PI4KA, LARP4, STRIP2, MSX1, EED, DNAAF3,
C21orf91, POLG, FGF11, UFSP2, TPX2, PCNX4, MCM7, AP4M1, TFE3, FAM227A, CBY1, PHKA2, LSG1, TMEM219, POLR1B, RNF43, LGMN, DUT, BZW1, CSDC2, UBP1, CENPE, UBE2B, ITSN1, CRYZL1,
CDKL3, MVP, DPP9, SLBP, NOL8, CENPP, SASH1, RNASEH2B, PTCD2, MRPS27, WASL, POGZ, AFF1, ZNF565, ZNF146, MYL6, EPHB2, TIMM21, SHROOM1, FBXO15, RBM12, NDUFA6, CPNE1, SPA17, SIAE,
PRKDC, MCM4, CUL9, MRPS31, NDC80, METTL4, UIMC1, TARDBP, TMEM198, CHPF, SS18, DRAP1, C11orf68, APH1A, SNAP25, GIPC1, CWC25, MTRNR2L2, AKR1A1, THRAP3, DCTN6, CUL2, ULK4, NDUFB2, PURA,
NOCT, PLEKHG5, PDIK1L, DIPK1A, PTP4A2, MYO9B, HAUS8, ZNF286A, RPS6, AKIRIN1, RFX5, PRCP, MTO1, DDIAS, HAPSTR1, ANKRD12, TIGD5, EEF1D, PUM3, DOK4, PTDSS1, MTERF3, CYB5R4, EOLA2, VAMP5,
DGAT2, RUSC2, SMC3, NCR3LG1, UFD1, COX18, CDC45, MTRNR2L8, FCHSD2, REEP6, PPIB, PCSK4, R3HCC1L, MBNL3, DRAM1, HDAC2, TTC31, PKNOX1, SST, PYGO2, LOC101928120, CELSR3, LANCL2, ABHD16A, HIPK1,
RPL22, GSTO2, SLC67A1, MAPK8IP2, DAXX, ATP6V0C, WASF2, NR6A1, PPFIA3, MTCH1, C19orf73, MAST4, DNAJC14, KDM4C, FAM169A, SETD5, PRKAG2, PLXNA3, NUCKS1, DNMT1, SF3A3, MED11, CHGB, SEPTIN11, FOS,
CEP63, ANAPC13, SV2A, TPM3, OGA, SMARCAL1, HACD2, CCT5, ATPSCKMT, MITD1, NUF2, CXCL8, PTOV1, CIZ1, C2, SLC38A9, PLCXD1, MYO5C, SREK1IP1, CWC27, RITA1, PPP5C, DOHH, DLGAP5, DDX54,
TJP2, BRAT1, HUS1, DNAAF9, PRRT1, PPT2, ATG101, NDUFAF1, FRK, CHST11, ZNF585A, HHIPL1, CCDC85C, ZNF33A, ASH1L, GPAT4, FRAT1, ERCC6L2, ZDHHC5, UBE2E3, TADA3, FAM20B, ARPC4-TTLL3, ARPC4, USE1,
RAB30, SMARCB1, SPATA6L, PLPP6, ETV6, ROBO1, PPP5D1P, CALM3, VWC2L, GOLT1A, TTI1, RPRD1B, NDUFB1, CPSF2, DTD2, STAT3, ALDH2, OXNAD1, DPH3, TRAPPC3, MAP7D1, ZNF790, TCP11L2, NID1, UBE3D,
CD164, CKMT1A, SPRY4, WDR4, UTP18, SRPK1, MBTD1, LHFPL5, HYAL2, ATG16L2, YY1AP1, SSB, IFT52, DAP3, BZW2, ASAH1, ARMC5, ANKMY2, PAN2, HPCA, CDT1, FAM227B, DTWD1, RPS27, MRPS11,
MRPL46, STAT2, ZNF410, EIF1, TPRKB, TTC39C, TENT2, CECR2, WDR5, PMS1, ORMDL1, MYL12A, H4C11, BHLHE41, SELENOW, FRAT2, BBLN, RAB3A, LUC7L2, INAVA, FMC1-LUC7L2, FMC1, FAM133B, CDIPT, CAT,
FAM110A, WDTC1, ACYP2, ZNF253, SYVN1, BUD13, RXYLT1, HDAC1, RFFL, MGRN1, NMT1, DCAKD, UBE2D3, PHRF1, TCP11X2, TCP11X1, IFIH1, GCA, EPG5, GDAP1L1, COPS5, AP2A1, DOT1L, SIGMAR1, POR,
STAR, ZNF761, LRPPRC, UQCRH, LRRC41, PLA2G12B, RHBDD3, EWSR1, PTCD3, POLR1A, PBLD, HNRNPH3, CUL4B, CHMP3, RNF41, PRKCZ, GNG3, GALM, BSCL2, HIGD2B, BBS4, MAT1A, CHCHD1, PCYOX1L, C6orf89,
UBR2, PRMT1, ZNF564, CDKN2C, PLS1, PDK2, LRRC8E, PDIA3, FAM53C, CDC25C, PRR19, PAFAH1B3, NUDT7, SLC39A3, ZNF845, ZNF234, RPS6KA3, SLCO2B1, ATAD5, DVL2, MTIF2, HEXIM2, CSNK2A1, MYL12B, SHISA4,
PMM1, WBP4, ELF1, CYREN, ELOVL1, ZBTB4, POLR2A, HBS1L, TOB1, KDM5D, CALR3, C19orf44, GTF3C3, POLL, DPCD, PDPR, LRRC61, ACTR3C, UNC5CL, DFFA, ZNG1A, NDE1, MARF1, H4C12, SYS1,
VEZF1, TIMM17B, PQBP1, PER2, TTC33, ALDH4A1, PPIP5K2, NEK9, GIN1, SESN1, CEP57L1, INTS4, TSLIG3B, EIF1B, MAT2A, WTAP, TGFBR3, SOD2, NRBP1, MEX3A, LMNA, SNUPN, SERINC3, PPP1R13L, POLR1G,
SMIM13, TAF15, SERPINA10, DSP, CUX1, CTBP1, SOCS7, KIF3C, AP5S1, MTF2, HYLS1, AKT2, ZNF878, SALL2, KCNK13, DEDD2, HIP1, RNF214, RBBP6, PCSK7, SMAP1, RPRD1A, RNASEK, MAP3K9, TMPRSS7,
UHMK1, GET3, DCP1A, MPHOSPH10, MCEE, DZIP3, CIP2A, APOM, ZNF2, TAF1A, TSPAN4, POLR2L, NLRC4, IBTK, EXD2, ZNF843, TMEM170A, TBC1D31, MED23, IDH3B, GRM1, PICALM, ZNF516, FOSL2, FLCN,
CDK5RAP1, AURKAIP1, MOCS3, DPM1, LYRM1, DYNLT1, DCUN1D3, SECISBP2L, OTUB1, INO80C, RNF103, OSBP, PFDN4, CENPN, YWHAQ, MADD, SRXN1, RPL38, REV3L, SLC41A2, PRDX2, HIRIP3, FRA10AC1, TMEM242, SF3B6,
FAM228B, BCL6, ZNF703, URGCP-MRPS24, URGCP, PPP1R11, CDV3, IBA57, RAB23, FAM180B, MTM1, KANSL3, XPO1, MBLAC1, PEX39, USP43, PTK6, FANCL, CCDC167, SLC35E2B, PIKFYVE, RACK1, TBC1D17, FUS, AKT1S1,
TPK1, FKBPL, EIF3B, CMTR1, PEX6, SYNGR3, ATF6, PEX3, ADAT2, USP9X, SPTSSA, MTAP, CCDC88A, DDX18, PHF1, MEIS1, RAVER1, AP3S2, MICB, GJA10, FOXO3B, FBXO33, NUP153, PNISR, LARP1,
CPN2, PSMF1, UNC80, SUGT1, CKMT1B, RABGGTA, RPS19, CRY2, KLHL7, GVQW3, NBN, KRT18, ANP32E, TSEN34, MBOAT7, MRPL44, FYRD1, MIA2, GPR173, C1orf159, BAIAP2, RBPJ, WDR73, SSBP1, LSR,
BAZ2B, OGDHL, RPAP2, GRPEL2, GLMN, DKC1, PTCH1, PLPP7, DCAF10, SHMT1, ITFG2, INTS9, HMBOX1, ARIH1, PDXDC1, CHD8, ZNF81, MTHFR, DNAJC19, CLCN6, CDK11A, RPL19, NUP54, NDUFS3, KBTBD4,
KAT7, COX16, SNRPB, NAPEPLD, MEGF8, ZNF230, PTPRN, ZNF219, CCNL1, ANKRD13A, TEF, SULT6B1, SLC44A1, MRE11, ANKRD49, TMEM256, HCAR1, FAM185A, BORCS6, ACAT2, SLC24A1, SGK3, PTPN12, NPPB, INTS14,
STN1, CHID1, ZFP36L1, ZNF318, PIP4K2B, GDF5, CEP250, TNFRSF10B, SOS1, PFN1, ELL, CEP55, ABT1, TEFM, PLEKHM3, CTNNB1, CELF1, DNAJC5, ANAPC1, ID3, CCSAP, TMEM107, SLC35E2A, MRPS18C, INTS12,
HELQ, GSTCD, RAB11A, NME1-NME2, NME1, ETNK1, ZNF629, NR1H3, DORIP1, ACP2, SRSF5, PRPF40A, ARL6IP6, ZBTB20, PPIL3, NIF3L1, TP53I3, SPATA24, WRAP53, TP53, STMN3, RPL10A, MAGOH, SETD2, AP1G1,
ZNF501, STX16, ZNF24, ZNF169, SNX17, EIF2B4, RABGEF1, SLC30A6, SCGN, FANCG, PA2G4, LOXHD1, NDUFA8, NBPF1, MORN5, MIB1, KIF12, KEAP1, MAPK8IP1, ARHGAP32, KDM1A, FANK1, CAPN6, SRRT, MED26,
INF2, C11orf24, PPRC1, FDX2, ZNF442, GKAP1, HEY1, ZC3H12D, DCLRE1B, AP4B1, TST, RAB10, MPST, ZFAND3, LRP10, ARHGAP27, PRR3, GNL1, GMNN, SCAND3, PLEKHA8, TOMM22, CSMD2, MTRF1L, RALY,
PHACTR4, HNRNPUL1, COMMD2, TBCK, AIMP1, VPS37C, PREPL, GIT2, CAMKMT, AFG1L, TACO1, RPN2, NEURL2, MROH8, DBT, CTSA, JAKMIP3, MIEF2, DSTYK, PRRG2, NOSIP, ZNF461, HOOK2, HEXIM1, ZFHX2,
LSM14A, DBP, ZNF165, VWA7, SAA4, RBM15B, ABCF1, TYW3, TCIRG1, CRYZ, UQCRC2, BAX, ARL4D, TMEM144, VPS26C, SVOP, DFFB, CEP104, CBS, USPL1, PYCR2, HMGB1, CCDC77, TMEM131, TM9SF4,
COQ10B, ZNF226, ADPGK, ZNF335, MOB4, DYNLT2, KDM6B, ITPRIPL2, ERMARD, NUDT13, DNAJC2, CCNA2, BMPR1A, ZNF343, EIF2B5, FAN1, CRLS1, CDC6, VSIG2, SLC35B4, RNF103-CHMP3, RMND5A, SGO2, FAM86B1, ZNF227
